# Behcet Syndrome

Organism: Homo sapiens
Source: DisGeNET, all sources
Class: Disease or Syndrome

Score 0.3 or more (24):
HLA-B, IL10, ERAP1, STAT4, KLRC4, CCR1, MEFV, IL12A-AS1, CXCL8, TLR4, IL23R, PSORS1C1, ICAM1, UBAC2, FAS, IL12A, ITGAL, ITGB2, AHR, SERPINE1, APOA1, APOB, C4A, CAT

Score 0.1 to 0.3 (26):
MICA NOD2 TNFRSF1A CCR3 MICB PSTPIP1 KLRC4-KLRK1 ADA2 CDSN F2 F5 HLA-A HLA-C HLA-DRB9 IFNG IL1A IL1B IL6 IL12RB2 IL17A NOS3 TNF WWC1 TFCP2L1 IL19
CCHCR1

Score below 0.1, mostly text-mined (452):
CTLA4, IL2, MTHFR, TNFAIP3, CCR5, KIR3DL1, CCL2, TLR2, IL23A, HLA-DRB1, VEGFA, CRP, ACE, GEM, IL4, IL18, MMP9, VDR, IL37, HSPD1, IL1RN, IL12B, STAT3, IL33, NLRP3,
BCL2, CD40, ENO1, JAK1, KIR3DL2, LEP, MBL2, NFKB1, PTPN22, SUMO4, MIR146A, MIR155, CD28, CSF2, FCGR3A, GATA3, GSTM1, HLA-DQA1, HLA-G, IRF8, IL9, CXCR2, ITGAX, KIR2DS1, LTA,
ABCB1, QPCT, HSPA14, TLR7, KIDINS220, UBASH3B, IL17F, NAT2, ANXA1, ANXA2, CEBPB, CCR7, CPB2, CYP2C19, CYP2C9, ETS1, FCN2, FLNB, GAS6, CXCR3, GSTT1, HLA-DPB1, HLA-E, HNRNPA2B1, IFNA1,
IFNA2, IFNA13, IL1R1, IL15, IL15RA, CXCL10, ITGAM, JAK2, KIR3DS1, KRAS, LAMP1, MIF, MKI67, MPO, MVK, NFKBIA, GNE, NOS2, PTPN2, SELL, SLC11A1, SOAT1, TAP1, TAP2, TG,
TGFB1, TGFBR1, TGFBR3, THBD, TNFRSF1B, TNFSF4, IKBKG, USO1, SOCS1, ADIPOQ, ATG5, PIEZO1, NOD1, CPQ, NXF1, TBC1D9, SEC14L2, IL22, TLR9, CPVL, IL26, MIB1, ERAP2, TSLP, TIRAP,
FCRL3, RBM45, MIR21, CCDC180, ACLY, ACTB, ADA, ADARB1, AIF1, AKT1, ALB, AMH, ANXA5, APOE, APOH, FASLG, AREG, ARSA, ATF3, ATP12A, ATP4A, AVP, BLK, BTK, C3AR1,
C4BPA, C4BPB, CA4, CALR, CAMP, CAPS, CASP1, CASP3, CASP8, CASP9, RUNX1, CD14, MS4A1, CD40LG, CD69, CDKN2A, CDKN2D, CEBPD, CISH, CCR4, CCR6, CORT, CR2, CSF1, CSF3,
CCN2, CTSG, CX3CR1, CYP1A1, CYP2B6, CYP24A1, CYP27B1, DEFA1, DEFB1, DEFB4A, DHCR7, EGF, ELANE, EREG, ESR1, ETFB, F9, F10, FCGR2A, FCGR3B, FOXO1, FLNA, FSHMD1A, FUT2, GATM,
GCHFR, GLB1, GLI3, GP2, GRIA2, CXCL1, GZMB, H2AX, HBB, HFE, NRG1, HLA-DQB1, HLA-F, HMGB1, HMOX1, HNRNPA1, HSPA4, HSPA6, HTR2C, IFI16, IL2RA, IL2RB, IL4R, IL6ST, CXCR1,
IL11, IL12RB1, IRAK1, IRF1, IRF5, ITGA2, ITGB3, KIR2DL4, KLRC1, KLRC2, KLRD1, LAMC2, RPSA, STMN1, LBR, LGALS3, LIG4, LIMK2, LYZ, MAFD2, MCAM, CIITA, MMP2, MMP12, MNAT1,
MRC1, NDUFB2, NEFM, NGF, NTRK1, ORM2, P4HB, PAFAH1B1, PAPPA, PDCD1, PDGFRL, PF4, SERPINA1, PLA2G1B, PLA2G2A, POMC, PON1, PRKCQ, MAPK1, MAPK3, EIF2AK2, PRL, PROC, PROS1, PRTN3,
PSMB8, PSMD7, REL, REG1A, ROCK1, RORC, SAA1, SAG, SAT1, CCL3, CCL4, CCL5, CCL11, CCL13, CCL20, CXCL6, CXCL5, CX3CL1, SELE, SELPLG, SLC6A4, SLC25A1, SLC22A4, SLC22A5, SOD1,
SOD2, SPG7, SPP1, TRIM21, TRBV20OR9-2, TRD, TRG, TEP1, TGM2, TIMP2, TLR1, TP53, TPI1, TRAF5, HSP90B2P, TXK, TYK2, TYMS, VCAM1, VEGFB, VIP, VTN, VWF, WNT3, YWHAE,
ARHGEF5, TAM, PLA2G6, GEMIN2, PIAS1, TP63, TNFSF13, TNFSF12, CDK5R1, PROZ, TIMELESS, SOCS3, CTDP1, SCAF11, ARHGEF2, XPR1, IL32, CD83, NHERF2, PPIG, AIM2, ROCK2, GAL3ST1, CCL4L2, ZEB2,
WDR1, LRPPRC, RABEPK, LANCL1, TNIP1, ANP32B, PROCR, SLC35A1, CXCL13, TNFSF13B, TRAF3IP2, CPLX1, UTS2, PRSS21, EBNA1BP2, NLRP1, KLRK1, CLEC16A, DICER1, SIRT1, SF3B1, PADI4, CASP14, PANX1, POU2F3,
HAVCR1, DISC1, IL17B, PDCD4, PYCARD, CD274, PADI1, TBX21, CD209, IL20, MBL3P, FOXP3, IRAK4, TLR8, IL17D, CNTN5, CYCS, TREM1, KRT20, TET2, CASZ1, PRPF40A, TRIM39, RETN, AICDA,
SEMA6A, NCOA5, BACH2, CLEC7A, PDIA2, VKORC1, NEIL1, ARMC9, RNF39, PDCD1LG2, NDEL1, ATG10, BLTP1, TUBA1C, HAVCR2, ADO, ZNF804A, INTS4, CDCA5, TNFRSF13C, KIR3DL3, DEFB104A, HT, ASXL1, IL27,
NAALADL2, DAOA, IFNL2, YIPF7, ARMH1, GADL1, LINC01193, ENHO, CCL4L1, MIR182, MIR185, MIR23A, MIR301A, TNFSF12-TNFSF13, MIR326, WG, DEFB104B, MIR146B, DEFA1A3, HNRNPA1P10, POTEF, DEFB4B, LINC-ROR, UPK3B, CST12P,
H3P13, H3P28

UMLS: C0004943
